metal accumulation increased
Caenorhabditis elegans, WormBase phenotype annotations

Animals exhibited higher amounts of internal metal concentrations compared to control animals.

Identifier: WBPhenotype:0002230
Parent terms: is a metal homeostasis variant

Genes whose perturbation gives this phenotype (5):
- T08G5.1 (Titin): (allele) WBPaper00036389
- mtl-1 (Metallothionein-1): (allele) WBPaper00036389
- mtl-2 (Metallothionein-2): (allele) WBPaper00036389
- djr-1.1 (Glutathione-independent glyoxalase DJR-1.1): (allele) WBPaper00044740
- pdr-1 (E3 ubiquitin-protein ligase parkin;RBR-type E3 ubiquitin transferase;Ubiquitin-like domain-containing protein): (allele) WBPaper00044740
